GO term: somatic cell DNA recombination
Species: Drosophila melanogaster
Database: Gene Ontology annotations
Description: Recombination occurring within or between DNA molecules in somatic cells.
Identifier: GO:0016444
Parent terms: is a DNA recombination
Aspect: biological process
Evidence codes: IMP mutant phenotype

Genes annotated directly (1):
- Exd2 (Exonuclease 3'-5' domain-containing 2): involved in, IMP PMID:18056975
